Organism: Canis lupus familiaris
Source: Gene Ontology annotations
Aspect: molecular function
Evidence codes: IEA electronic annotation

Genes annotated directly (1):
- CTH (cystathionine gamma-lyase): enables, IEA

GO term: homocysteine desulfhydrase activity
Catalysis of the reaction: L-homocysteine + H2O = 2-oxobutanoate + hydrogen sulfide + NH4+ + H+.
Identifier: GO:0047982
Parent terms: is a carbon-sulfur lyase activity
